microRNA: hsa-miR-4684-3p
Species: Homo sapiens
Database: DIANA-TarBase v9

Targets supported by qCLASH (1):
- VPS4A (vacuolar protein sorting 4 homolog A)
